Gene list: PMC11565774-media-1.xlsx-ST17-Soma_CHIP-protein_MR-Unnamed_1_NR3C2
Species: Homo sapiens
Database: Harmonizome dataset Rummagene Transcription Factor Associations 2026
Study: PMC11565774
Set type: transcription factor
Association: gene-transcription factor associations from automated text-mining of biomedical literature
Measurement: association by text-mining

Genes (20):
ADAM12, AURKB, CA1, CCL17, CCL22, CXCL13, CXCL5, EEF1B2, FCER2, GCKR, IL23R, KPNA2, LCN2, LYZ, MAP2K4, MAPT, MPO, PAPPA, SCARF1, SPARC
